GO term: DNA methylation-dependent constitutive heterochromatin formation
Species: Schizosaccharomyces pombe
Database: Gene Ontology annotations
Description: Formation of constitutive heterochromatin by a pathway that includes methylation of genomic DNA such as CpG islands.
Identifier: GO:0006346
Synonyms: DNA methylation-dependent heterochromatin assembly; DNA methylation-dependent heterochromatin formation
Parent terms: is a constitutive heterochromatin formation
Aspect: biological process
Evidence codes: IBA biological aspect of ancestor

Genes annotated directly (1):
- rsc7 (RSC complex subunit Rsc7): involved in, IBA
